# spinothalamic tract morphogenesis

Organism: Gallus gallus
Source: Gene Ontology annotations
Aspect: biological process
Evidence codes: IDA direct assay

Generation of a long process of a CNS neuron, that carries efferent (outgoing) action potentials from the cell body in the spinal cord towards target cells in the thalamus. This axonal process is a member of those that make up the spinothalamic tract, one of the major routes of nociceptive signaling.

Genes annotated directly (1):
- EPHB2 (EPH receptor B2): involved in, IDA PMID:19004859

Identifier: GO:0021963
Synonyms: dorsolateral tract of Lissauer morphogenesis
Parent terms: is a central nervous system projection neuron axonogenesis
